# regulation of actin filament depolymerization

Organism: Bos taurus
Source: Gene Ontology annotations
Aspect: biological process
Evidence codes: IEA electronic annotation

Any process that modulates the frequency, rate or extent of the disassembly of actin filaments by the removal of actin monomers from a filament.

Genes annotated directly (2):
- SH3BP1 (SH3 domain binding protein 1): involved in, IEA
- WDR1 (WD repeat domain 1): involved in, IEA

Further genes annotated to more specific terms (38):
- TMOD1 (tropomodulin 1)
- PIK3CA (phosphatidylinositol-4,5-bisphosphate 3-kinase catalytic subunit alpha)
- EPS8 (EGFR pathway substrate 8, signaling adaptor)
- SPTBN2 (spectrin beta, non-erythrocytic 2)
- TMOD4 (tropomodulin 4)
- LMOD3 (leiomodin 3)
- TWF1 (twinfilin actin binding protein 1)
- PDXP (pyridoxal phosphatase)
- VILL (villin like)
- LMOD2 (leiomodin 2)
- CAPZB (capping actin protein of muscle Z-line subunit beta)
- VIL1 (villin 1)
- CFL2 (cofilin 2)
- SWAP70 (switching B cell complex subunit SWAP70)
- ADD3 (adducin 3)
- CRACD (capping protein inhibiting regulator of actin dynamics)
- GSN (gelsolin)
- TMOD3 (tropomodulin 3)
- SVIL (supervillin)
- SCIN (scinderin)
- LMOD1 (leiomodin 1)
- ACTN2 (actinin alpha 2)
- SPTBN1 (spectrin beta, non-erythrocytic 1)
- ADD2 (adducin 2)
- CAPZA1 (capping actin protein of muscle Z-line subunit alpha 1)
- CAPZA2 (capping actin protein of muscle Z-line subunit alpha 2)
- CAPG (capping actin protein, gelsolin like)
- PLEK (pleckstrin)
- TMOD2 (tropomodulin 2)
- LIMA1 (LIM domain and actin binding 1)
- MTPN (myotrophin)
- DSTN (destrin, actin depolymerizing factor)
- PLEKHH2 (pleckstrin homology, MyTH4 and FERM domain containing H2)
- SPTB (spectrin beta, erythrocytic)
- SPTBN4 (spectrin beta, non-erythrocytic 4)
- AVIL (advillin)
- CAPZA3 (capping actin protein of muscle Z-line subunit alpha 3)
- F2RL1 (F2R like trypsin receptor 1)

Identifier: GO:0030834
Synonyms: regulation of actin depolymerization
Parent terms: is a regulation of actin polymerization or depolymerization; is a regulation of protein depolymerization
Regulates: regulates actin filament depolymerization
Child terms with annotated genes: negative regulation of actin filament depolymerization (30); positive regulation of actin filament depolymerization (7); regulation of barbed-end actin filament capping (2)
